Organism: Homo sapiens
Source: miEAA, NPInter mature

microRNAs (1):
hsa-miR-361-3p

microRNA set: TMEM62
